Sjogren's Syndrome
Homo sapiens, DisGeNET, all sources

UMLS: C1527336
Class: Disease or Syndrome

Score 0.3 or more (15):
- STAT4 (signal transducer and activator of transcription 4)
- TNFAIP3 (TNF alpha induced protein 3)
- TNIP1 (TNFAIP3 interacting protein 1)
- GTF2I (general transcription factor IIi)
- IL12A (interleukin 12A)
- PRDM1 (PR/SET domain 1)
- DGKQ (diacylglycerol kinase theta)
- FCGR2A (Fc gamma receptor IIa)
- TNF (tumor necrosis factor)
- PTTG1 (PTTG1 regulator of sister chromatid separation, securin)
- TNFSF13B (TNF superfamily member 13b)
- ITSN2 (intersectin 2)
- PHIP (PHIP subunit of CUL4-Ring ligase complex)
- IRAK1BP1 (interleukin 1 receptor associated kinase 1 binding protein 1)
- NCF1 (neutrophil cytosolic factor 1)

Score 0.1 to 0.3 (36):
IL2 IL2RA IL4 THBS1 TGFB1 AIRE CCR7 CYP19A1 NFKBIA FAS ID3 ST14 TRAF3IP2 E2F1 HMOX1 RORC MAP3K14 IRF5 BLK HLA-DPB1 RELN CALR ATN1 HLA-DRA IFNG
IL6 IL10 IL17A TRIM21 RO60 SSB KLRG1 TNPO3 COL11A2P1 SHISA9 IL12A-AS1

Score below 0.1, mostly text-mined (430):
AQP5, IL1B, CXCL13, CTSS, HLA-DRB1, CXCL10, BPIFA2, LILRA3, MIR146A, CA6, MUC1, RBM45, BCL2, EGF, HMGB1, IFNA1, CXCL8, IL18, MMP9, REG1A, CXCL12, IL22, IL23A, IL21, HT,
ACR, CXCR5, BMP6, CASP3, CHRM3, HLA-A, ICAM1, IFNA13, IFNB1, IL7, IL13, ISG20, MUC5AC, OAS1, CCL21, SPTAN1, CNTN2, TRBV20OR9-2, TRAF6, VCAM1, TNFSF13, ADIPOQ, CRISP3, RTEL1, MYDGF,
NLRP3, TXLNA, LINC02605, AGER, ALB, AQP1, AQP4, AREG, ASCL2, C3, CD40, CDKN2A, CTLA4, EGFR, MTOR, CXCR3, CXCL1, GSN, GSTM1, GSTT1, GZMA, HLA-B, HLA-DQA1, HRES1, ICA1,
IGH, IL1A, IL5, ITGAE, ITGAL, ITGB2, ITPR1, ITPR3, LTA, MBL2, MDK, CXCL9, MSMB, MYD88, NGF, PAX6, PRL, PSPN, PSMB9, PSPH, PTEN, RAB4A, RBBP4, CCL18, CXCL11,
STAT1, STXBP3, SYT1, ADAM17, TAP2, TP53, TXN, VEGFA, VIP, XBP1, RIDA, TRIM38, CCR9, MALT1, BTG3, TREX1, PUF60, IGHV3-52, FOXP3, TLR7, IL17D, IL33, IL17F, IL23R, IL27,
LOC102723407, LOC102724971, ABCA1, ADA, ALCAM, ALPP, AMH, AMY1A, AMY1B, AMY1C, APOH, FASLG, AQP3, STS, ATD, ATHS, BAX, BCL6, BDNF, BTK, TSPO, C4A, CA1, CA2, CAST,
CASP1, CD2, CD4, CD8A, CD9, CD14, CD27, TNFRSF8, CD40LG, CD44, CD68, CD69, CDKN2D, CENPB, CFTR, CLN3, CNN3, CP, CR2, CRP, CST3, CTSB, CTSD, CX3CR1, CYP1A1,
DLAT, DNASE1, EDA, EDNRA, ELN, EPHB2, ERV3-1, ESR1, F9, FLNB, FMR1, FPR2, FUCA1, FUCA2, GOLGA1, GOLGA4, GOT2, GPT, GRN, GRIN2A, NR3C1, GSTM2, HIF1A, HLA-DRB3, HLA-H,
HOXC6, HSPA4, IFI16, IFI27, CCN1, RBPJ, IL1RN, IL6R, IL7R, CXCR1, CXCR2, IL12RB1, TNFRSF9, ILF2, ILF3, INSRR, IRAK1, IRF1, IRF2, KDR, KRT6B, LCN1, LEP, LEPR, LPL,
LTBR, LTF, LY9, LYZ, MMP2, MMP3, MPO, MTR, MSH5, MSN, MUC4, MYC, NUCLEOLIN, NFKB1, NFKBIL1, NR4A2, OXTR, P2RX7, PAEP, PAX3, PDCD1, SERPINA1, PIK3CA, PIK3CB, PIK3CD,
PIK3CG, POU2F1, PPARA, PPARG, PPBP, PRKAA1, PRKAA2, PRKAB1, MAPK1, MAPK8, MAP2K7, EIF2AK2, PRTN3, PSMB8, PTN, PTPN2, PVT1, PLAAT4, RELA, TRIM27, RPE65, S100A8, S100A9, SATB1, CCL5,
CCL17, CCL22, CCL25, CX3CL1, SELE, SLC17A1, SLC22A1, SLPI, SOAT1, SPRR1B, SPRR2A, SPTBN1, SSRP1, STAT3, STIM1, TAC1, TAP1, TARBP1, CLDN5, TNFRSF1A, TPMT, TRPM2, TTR, UBTF, UVRAG,
VDR, VIPR2, TRPV1, XBP1P1, XDH, LAPTM5, CXCR4, TAM, SEMA7A, USO1, TP63, VAMP8, TNFSF14, IL18R1, NRP1, MSC, ABCG2, CHST3, ATG5, RAB3D, CLOCK, APOBEC3B, IKBKE, MFN2, NR1I3,
AKT3, EBI3, PRG4, CDK2AP2, TRIM22, ABCA7, SEMA3A, NOD1, NXF1, GRAP, CCL27, SUB1, TMED2, CKAP4, DSTN, TPPP, RPP14, WDHD1, CHP1, NR1I4, ATF6, CUL9, KCNH3, ARHGAP45, SEC14L2,
PADI4, RIGI, ATRNL1, MYCBP, GNL3, HEYL, ACAD8, CHIA, PDLIM3, TRBV6-2, TRBV5-6, LAMTOR2, PYCARD, TBK1, CD274, TRAT1, LEF1, SF3B6, DNAJC10, UGT2B28, TET2, RNF125, TRIM68, NAT10, NUDT15,
IL17RB, RNPC3, VAC14, ATF7IP, RETN, AICDA, EDA2R, NAPB, ROBO3, GORASP1, IL25, WNK1, DHX40, ASRGL1, MAP1LC3B, FAM167A, HMCN1, NT5C1A, MUC16, DBA2, SLC26A9, TNFRSF13C, TMEM132D, NRSN1, IFNLR1,
NUDT10, NCR3, MUC19, LINC01139, PRAMEF13, MIR130A, MIR155, MIR181A2, MIR200B, MIR223, MIR31, MIR34C, MIAT, MIR377, MIR448, MIR146B, MIR483, MIR551B, MUC5B, PSS, MIR1248, MIR1207, OCLN, MIR4695, MIR4484,
IFNG-AS1, PERCC1, H3P13, H3P8, H3P19
